Organism: Rattus norvegicus
Source: Alliance of Genome Resources disease annotations
Evidence codes: IEA electronic annotation

Associated genes (1):
- Cfi: implicated via orthology, IEA based on CFI (Hsa)

Disease: complement factor I deficiency
A complement deficiency that is characterized by recurrent pyogenic bacterial infections that is the result of complement component 3 deficiency.
Identifier: DOID:0050419
Synonyms: C3G2; C3 glomerulopathy 2; C3 inactivator deficiency; CFID; complement component 3 inactivator deficiency
Parent terms: is a complement deficiency
